# diphosphoinositol-polyphosphate diphosphatase activity

Organism: Homo sapiens
Source: Gene Ontology annotations
Aspect: molecular function
Evidence codes: IDA direct assay; IEA electronic annotation; ISS sequence or structural similarity; TAS traceable author statement

Catalysis of the reaction: diphospho-1D-myo-inositol polyphosphate + H2O = 1D-myo-inositol polyphosphate + phosphate.

Genes annotated directly (5):
- NUDT10 (nudix hydrolase 10): enables, IEA; ISS
- NUDT11 (nudix hydrolase 11): enables, IEA; ISS
- NUDT3 (nudix hydrolase 3): enables, IDA PMID:10419486; IDA PMID:10585413; IDA PMID:12370170; IDA PMID:34788624; 3 more
- NUDT4 (nudix hydrolase 4): enables, IDA PMID:10777568; TAS PMID:10777568; IEA
- NUDT4B (nudix hydrolase 4B): enables, IEA; ISS

Identifier: GO:0008486
Synonyms: diphospho-myo-inositol-polyphosphate diphosphohydrolase activity; diphosphoinositol polyphosphate phosphohydrolase activity; diphosphoinositol-polyphosphate phosphohydrolase activity
Parent terms: is a pyrophosphatase activity
Child terms with annotated genes: inositol diphosphate tetrakisphosphate diphosphatase activity (2); inositol bisdiphosphate tetrakisphosphate diphosphatase activity (2); inositol diphosphate pentakisphosphate diphosphatase activity (5)
